CREB1 (cAMP responsive element binding protein 1) (part 6 of 9)
Homo sapiens, UniBind robust binding sites

Method: ChIP-seq peaks with a well-placed motif match, within 1000 bases of a transcription start site; from most of the collection's experiments

Genes with a site, most supported first, continued:
ENSG00000256262, UNG, ACACB, ARPC3, RAD9B, ENSG00000278993, PHETA1, ENSG00000257767, RPL6, RASAL1, LHX5, ENSG00000257935, ENSG00000257359, LINC00173, MAP1LC3B2, HRK, FBXW8, KSR2, SUDS3, LOC124903031, RNU4-1, ACADS, OASL, OASL2P, LOC124903037,
LINC01089, HPD, B3GNT4, CCDC62, HIP1R, ENSG00000280138, SNRNP35, TCTN2, ENSG00000280097, BRI3BP, AACS, TMEM132B, ENSG00000288523, AC055717.1, STX2, MMP17, AC137590.2, ZNF84, ZNF84-DT, EIF3FP2, ENSG00000231184, PSPC1, ZMYM5, AL355001.2, ENSG00000225585,
FGF9, ENSG00000289860, SACS, LINC00327, ENSG00000273167, RNF6, AL138966.2, WASF3, USP12, ENSG00000230641, ENSG00000229609, FLT3, MTUS2, ENSG00000225039, UBE2L5, PDS5B, PROSER1, NHLRC3, SLC25A15, MTRF1, NAA16, VWA8, VWA8-AS1, AL162713.2, TSC22D1,
ENSG00000225727, SLC25A30, ENSG00000251015, CBY2, ENSG00000251106, RNU2-6P, SUCLA2-AS1, SETDB2, PHF11, TRIM13, MIR3613, NEK5, LOC101929657, CNMD, MIR759, ENSG00000226537, DIS3, PIBF1, TBC1D4, RPL7P44, MIR3665, FARP1, ENSG00000285448, CFL1P8, AL137139.2,
GGACT, AL160153.1, FGF14, ENSG00000286929, NALF1, ENSG00000236053, LOC101927712, COL4A2-AS1, AL353704.2, AL139384.2, AL356740.3, F7, F10-AS2, DCUN1D2, SLC9D1, LINC00454, BX072579.2, UPF3A, CHAMP1, RNASE4, ENSG00000259171, RNASE1, TRAV2, TRAV8-4, TRD-AS1,
OXA1L, OXA1L-DT, ACIN1, C14orf119, AL049829.2, AP1G2, IPO4, AL136295.17, LINC02294, MIR4307HG, ENSG00000286479, G2E3-AS1, G2E3, RPL12P5, HEATR5A, HEATR5A-DT, ENSG00000258655, RPL12P6, SLC25A21, SLC25A21-AS1, TRAPPC6B, AL442163.1, AL162632.3, LOC100418768, POLE2,
RN7SL3, TRIM9, FRMD6, ENSG00000258537, OR7E105P, ENSG00000258535, OR7E106P, AL352979.4, ENSG00000258503, ATG14, KTN1, KTN1-AS1, PELI2, AL138995.1, LOC440180, ENSG00000258856, LOC100420347, ARMH4, DACT1, LINC01500, GPR135, RTN1, DHRS7, AL049874.3, SIX1,
SIX4, ENSG00000288802, RHOJ, AL136038.2, AKAP5, ENSG00000288779, FUT8, ENSG00000276116, TMEM229B, AL133313.1, ENSG00000289626, SLC8A3, ENSG00000258689, DPF3, RBM25, ENSG00000258813, ACOT1, ACOT6, NPC2, ISCA2, VASH1, ENSG00000258569, LINC01629, AC007375.3, TMEM63C,
ISM2, NRXN3-AS2, AL136501.1, ZC3H14, EML5, LINC00642, LINC02317, GPR68, CCDC88C, CCDC88C-DT, ENSG00000258446, ENSG00000268295, AL132642.1, IFI27L2, SERPINA1, AL390254.1, SYNE3, SYNE3-AS1, GLRX5, SNHG10, LINC02299, LOC105370650, LINC01550, LOC105370654, CCDC85C,
MEG3, ENSG00000274884, SNORD113-3, SNORD114-28, SNORD114-27, MIR299, MIR380, MIR1197, MIR544A, MIR655, ENSG00000258404, WDR20, CDC42BPB, ENSG00000289207, KIF26A, ENSG00000258748, ENSG00000289840, CEP170B, AHNAK2, GPR132, ENSG00000279495, TEX22, IGHV3-16, ENSG00000289598, ENSG00000238275,
ENSG00000276210, ENSG00000199480, IGHV3-73, AC026495.1, ENSG00000259425, ENSG00000291163, GOLGA6L2, ENSG00000259905, ENSG00000286110, SNORD116-19, AC124312.3, SNORD116-20, SNORD115-48, RPL5P32, ENSG00000103832, SCG5, AC123768.5, SCG5-AS1, AC009268.2, AVEN, GOLGA8A, GOLGA8B, ENSG00000288808, RASGRP1, EIF2AK4,
ANKRD63, CCDC9B, DISP2, ENSG00000289148, CHST14, RHOV, ENSG00000274798, ENSG00000251161, RTF1, RPAP1, AC039056.1, CAPN3, MAP1A, GAPDHP55, GATM, AC025580.3, AC073941.1, SLC12A1, MYEF2, CTXN2, DUT, DUT-AS1, RN7SL494P, SPPL2A, MIR4713HG,
AC018926.2, DNAAF4, DNAAF4-CCPG1, PYGO1, ENSG00000285805, ALDH1A2, AC018904.2, ANXA2, C2CD4A, ENSG00000291020, RPS27L, APH1B, MIR422A, CIAO2A, SNX22, PLEKHO2, ENSG00000249240, PARP16, AAGAB, IQCH, MIR629, AC026583.1, LRRC49, THSD4, GRAMD2A,
ENSG00000243007, NPTN, ENSG00000275527, CYP1A1, MIR4513, ULK3, ENSG00000260483, PTPN9, ENSG00000187812, ENSG00000291009, RCN2, TSPAN3, TBC1D2B, SH2D7, SNORA63, DNAJA4, DNAJA4-DT, ENSG00000259555, ENSG00000261303, MTHFS, AC015871.7, FDPSP9, BCL2A1, FAH, AC016705.3,
ABHD17C, CEMIP, MESD, LOC128071545, ENSG00000259692, CPEB1, HOMER2, ADAMTSL3, ENSG00000259404, ENSG00000259609, ENSG00000291062, UBE2Q2P12, LOC102724135, MIR7706, NTRK3-AS1, ENSG00000259676, ENSG00000259699, FANCI, ENSG00000279708, MESP2, AP3S2, TTLL13, ENSG00000261147, LOC105370969, FURIN,
AC127520.1, ENSG00000251209, FAM169BP, SYNM, ENSG00000259475, LYSMD4, LINC02348, ENSG00000259236, OR4F14P, ENSG00000260803, HBQ1, AXIN1, MRPL28, PGAP6, RPL23AP5, MIR3176, MCRIP2, RHBDL1, METRN, HAGHL, ENSG00000260403, LINC00254, ENSG00000289722, MSRB1, DNASE1L2,
ECI1, CCNF, PRSS22, AC003965.2, ENSG00000289222, PKMYT1, AC004233.3, ENSG00000289281, ENSG00000279031, ZNF597, SLX4, TRIDDENT, ADCY9, DNAAF8, ANKS3, LOC124903639, ENSG00000261007, RNU6-457P, RBFOX1, AC018767.1, TMEM114, METTL22, ABAT, ENSG00000283221, AC007218.3,
ENSG00000261647, GRIN2A, ATF7IP2, LOC105371079, SOCS1, ENSG00000262420, GSPT1, AC010333.1, AC109597.2, CPPED1, NTAN1, PKD1P6, AC126763.1, MIR3180-4, BMERB1, SMG1, ITPRIPL2, ENSG00000261427, GDE1, SMG1P3, CDR2, CDR2-DT, SCNN1G, ENSG00000279276, TNRC6A,
ZKSCAN2, ZKSCAN2-DT, AC002331.1, ENSG00000261045, IL21R-AS1, RNY1P10, ENSG00000250982, SBK1, NUPR1, NFATC2IP, ENSG00000260908, LOC101928215, LOC102723708, RN7SKP127, LOC112694756, SMG1P5, ZNF629, ENSG00000261487, ORAI3, ENSG00000280160, ENSG00000255439, AC009088.3, PRSS8, TGFB1I1, ENSG00000280132,
LINC01566, RNA5SP406, MYLK3, HDIP1, ENSG00000260281, ABCC11, LONP2, LOC124903770, SALL1, LOC105371256, ENSG00000260818, IRX5, ENSG00000289307, IRX6, SLC6A2, ENSG00000261439, OGFOD1, NUDT21, AC026461.3, ENSG00000205361, ENSG00000291095, POLR2C, CCDC102A, KATNB1, KIFC3,
AC092125.1, CMTM4, PDP2, ENSG00000289415, B3GNT9, TRADD, FBXL8, FHOD1, TPPP3, HSD11B2, AC009061.1, CARMIL2, TSNAXIP1, RANBP10, NUTF2, ESRP2, RNU4-30P, CDH1, SNTB2, PDF, WWP2, PDXDC2P-NPIPB14P, PDXDC2P, ENSG00000290709, AC012184.1,
COG4, SF3B3, HYDIN, ATP5F1AP3, ENSG00000263311, RNU7-71P, ENSG00000279591, RPS10P23, AC099508.2, BCAR1, AC106729.1, VN2R10P, AC009139.1, ADAMTS18, AC025284.1, ENSG00000260479, MAFTRR, RNU6-1191P, ENSG00000280182, ENSG00000197943, MLYCD, NECAB2, HSDL1, DNAAF1, COTL1,
USP10, CRISPLD2, GINS2, AC018695.2, IRF8, ENSG00000269667, LINC00917, JPH3, LOC124903750, AC126696.1, AC134312.6, SNAI3, ENSG00000224888, AC135782.3, LOC128462377, CHMP1A, SPATA33, ENSG00000198211, DOC2B, RPH3AL, ENSG00000262294, HIC1, TSR1, ENSG00000272911, OR3A4P,
OR3A5P, P2RX1, RN7SL774P, SPNS2, ENSG00000229782, PLD2, ENO3, NLRP1, SLC13A5, TMEM95, CD68, TP53, TMEM107, ENSG00000266824, CCDC42, PIK3R5, PIK3R5-DT, NTN1, CFAP52, USP43, AC118755.2, LINC00670, MYOCD, AC005277.2, AC005277.1,
ELAC2, COX10, COX10-DT, MIR4731, TVP23C, TVP23C-CDRT4, ADORA2B, NCOR1, ZNF287, ENSG00000225442, MFAP4, ALDH3A1, AKAP10, CCDC144CP, NATD1, ENSG00000289453, KSR1, SARM1, SLC46A1, AC015917.2, AC010761.6, ENSG00000264138, EFCAB5, ENSG00000290928, AC127024.2,
TEFM, RHOT1, LNCMB1, CDK5R1, RAD51D, SLFN11, SLFN13, RASL10B, LYZL6, ZNHIT3, SYNRG, AC243585.2, SRCIN1, MIR4734, AC006449.6, LRRC37A11P, ENSG00000266013, PLXDC1, ERBB2, ENSG00000265799, THRA, MSL1, ENSG00000279775, SMARCE1, AC073508.3,
KRT33A, JUP, ODAD4, CAVIN1, CNTD1, COA3, DHX8, MPP2, G6PC3, ATXN7L3-AS1, FZD2, CCDC43, ENSG00000279879, EFTUD2, DNAAF19, KIF18B, ENSG00000267334, HEXIM2-AS2, SPATA32, ARHGAP27, PLEKHM1, ENSG00000291175, ENSG00000264070, GOSR2, ENSG00000261886,
ENSG00000262633, ENSG00000262879, AC040934.1, NGFR, AC006487.2, DLX3, SAMD14, PPP1R9B, EPN3, AC091062.1, RPL7P48, LOC100418888, NOG, DGKE, MRPS23, CUEDC1, ENSG00000266648, PPM1E, YPEL2, MED13, ENSG00000289293, ENSG00000265262, ACE3P, TEX2, AC006947.1,
CACNG5, AC005544.2, ENSG00000264093, LRRC37A16P, ENSG00000267708, ENSG00000283376, ENSG00000228639, LINC01152, ENSG00000234721, AC137735.1, ENSG00000288006, ARMC7, SMIM5, CDK3, RNF157-AS1, RNF157, SPHK1, RHBDF2, SNORD1C, SEPTIN9-DT, ENSG00000283914, PGS1, CEP295NL, AC100788.1, CANT1,
AC100791.1, LOC124904072, ENSG00000289689, RNF213, RPL12P37, ENSG00000280351, RENO1, CCDC57, CD7, AC132938.6, ENSG00000279744, ENSG00000263396, AP005262.2, EMILIN2, ENSG00000289061, MYL12B, MYL12-AS1, RNU6-831P, AP005210.1, MTCL1, AP000864.1, ENSG00000263627, RAB31, VAPA, APCDD1,
LINC01255, MPPE1, AP001269.4, ANKRD62, LOC100533852, PRELID3A, AP005131.2, ENSG00000264289, SLC35D4, OSBPL1A, IMPACT, KCTD1, AC090206.1, AQP4, UBA52P9, AC021549.1, RNF125, ENSG00000263917, ENSG00000289867, MIR3929, SETBP1, SLC14A2, AC091151.1, SLC14A1, RNY4P37,
LOXHD1, HDHD2, IER3IP1, ENSG00000267228, SMAD7, ELAC1, ENSG00000267699, ENSG00000280098, RAB27B, LOC105372126, ONECUT2, ATP8B1, AC105105.3, MALT1, MALT1-AS1, SEC11C, RNF152, DOK6, LINC01909, ENSG00000264116, ENSG00000266256, ZNF236, ZNF236-DT, AC044873.1, PLPP2,
AC010641.2, MADCAM1, FGF22, ENSG00000267530, LOC101928450, AC005256.1, ONECUT3, ATP8B3, CSNK1G2-AS1, OAZ1, ENSG00000273734, LMNB2, LINC01775, SLC39A3, ENSG00000267001, ZNF554, ENSG00000252408, TJP3, APBA3, ZFR2, SEMA6B, TIPE1, ARRDC5, FUT5, ENSG00000284490,
CRB3, ZNF358, ENSG00000268614, MCEMP1, AC010336.3, SNAPC2, MBD3L1, OR7D2, ENSG00000283108, ENSG00000196605, UBL5, SHFL, ICAM1, ATG4D, SLC44A2, MIR6793, PLPPR2, SWSAP1, AC024575.1, ZNF653, ENSG00000267477, ZNF833P, ZNF440, ZNF439, ZNF433,
ENSG00000213297, ZNF625, ZNF136, ZNF563, AC018761.4, GNG14, GET3, PRDX2, THSD8, RTBDN, DAND5, STX10, MRI1, MISP3, ADGRL1, ENSG00000172148, OR10H3, UCA1, CLEC4OP, ENSG00000279198, HSH2D, SMIM7, ENSG00000268790, CCDC194, ENSG00000273654,
IQCN, SSBP4, ISYNA1, CRTC1, ENSG00000288837, NR2C2AP, CILP2, ZNF253, ZNF714, LINC00664, ZNF43, ENSG00000269504, ENSG00000269458, LINC01858, ZNF91, PLEKHF1, C19orf12, ENSG00000289030, LINC01837, ENSG00000267779, ZNF507, GPATCH1, GPI, WTIP, ZNF792,
AC020907.4, SCN1B, HPN-AS1, ENSG00000285526, FXYD3, LGI4, ENSG00000288942, HAMP, ENSG00000289845, FFAR2, LINC01766, PROSER3, ALKBH6, ENSG00000248101, LOC101927572, ENSG00000267142, ZNF461, ZNF567, ENSG00000225975, ZNF850, ZNF850-DT, ZNF793, ZNF793-AS1, ZNF571-AS1, ZNF573,
KCNK6, AC005625.1, LOC124904710, ENSG00000267375, FBXO17, AC011455.6, PAK4, ENSG00000288919, ENSG00000268243, CCNP, LTBP4, ENSG00000268797, AC243967.3, ETHE1, AC006213.2, ENSG00000267191, ZNF221, AC245748.3, PVR, ENSG00000252200, CEACAM16-AS1, ENSG00000288773, APOC2, GEMIN7, MARK4,
CKM, GIPR, MYPOP, ENSG00000269637, IGFL1, AC006262.3, PNMA8A, ENSG00000279161, LOC124904731, BICRA, BICRA-AS2, EHD2, CABP5, PLA2G4C, AC011466.1, ODAD1, EMP3, SPACA4, FUT1, LOC105372432, BCAT2, AC026803.2, ENSG00000267335, CGB1, HRC,
TRPM4, AC011450.1, KASH5, LOC101928295, PTH2, SNORD33, SNORD34, RCN3, POLD1, C19orf48P, KLK5, AC011473.1, LOC100133225, AC008750.5, CEACAM18, ENSG00000270248, AC010320.4, AC022150.3, ZNF701, ZNF83, ZNF611, ZNF160, ZNF415, ZNF677, ENSG00000270347,
SEPTIN7P8, NDUFA3, OSCAR, LILRB2, CDC42EP5, KIR2DL4, HSPBP1, BRSK1, TMEM238, MIR6805, ISOC2, NLRP8, LINC01864, ZNF667-AS1, ZNF471, ZFP28, ZFP28-DT, PEG3, MIMT1, ZNF416, ZNF671, ZNF814, ZNF329, FAM110C, AC092159.3,
ENSG00000229550, NPM1P48, SOX11, ENSG00000224128, RSAD2, CMPK2, AC093904.1, LOC105373422, HPCAL1, LOC101929691, PDIA6, LINC01954, FLJ33534, CIMIP5, SLC66A3, GREB1, MIR4429, TRIB2, VSNL1, SMC6, GEN1, KCNS3, ENSG00000235911, GDF7, APOB,
ENSG00000228999, LINC01884, LOC107985792, ENSG00000235497, ENSG00000276087, NCOA1, ENSG00000217643, RAB10, OTOF, PPM1G, CAPN13, ENSG00000270422, MEMO1, NLRC4, LOC100271832, RASGRP3, CRIM1, AC006369.2, RMDN2, CYP1B1, RNU6-951P, LINC02613, TTC39DP, ENSG00000227028, PKDCC,
AC010883.3, C1GALT1C1L, ABCG5, ABCG8, MSH2, FOXN2, LOC105374593, NRXN1, LOC101927089, AC008280.3, CFAP36, EIF3FP3, ENSG00000271707, VPS54, LGALSL, ENSG00000223935, LINC02579, LOC105374780, LINC03050, AC118345.1, ARHGAP25, TIA1, ADD2, FIGLA, RN7SL160P,
ANKRD53, SPR, FBXO41, WDR54, ENSG00000159239, C2orf81, RTKN, LBX2, LBX2-AS1, REG3G, REG3A, AC011754.1, KCMF1, ENSG00000290085, SH2D6, AC062037.3, VAMP5, C2orf68, ATOH8, ENSG00000229498, MRPL35, CD8A, LINC01943, ENSG00000230964, ENSG00000235571,
ENSG00000287362, KCNIP3, ENSG00000235129, LINC03052, ENSG00000291126, DUSP2, NEURL3, CNNM3, ENSG00000289135, ANKRD36B, TMEM131, TXNDC9, EIF5B, LONRF2, LINC01870, SLC9A2, TGFBRAP1, UXS1, AC108868.1, SULT1C2P2, GCC2-AS1, ENSG00000259863, SH3RF3, AC011753.2, SEPTIN10,
SOWAHC, MALL, ENSG00000240350, TMEM87B, AC093675.1, TTL, PAX8-AS1, PAX8, DPP10-AS3, MTND1P28, MTND2P21, EN1, DBI, C2orf76, CFAP221, TMEM177, RALB, LINC01823, CNTNAP5, CNTNAP5-DT, LINC01941, AC012508.1, AC012508.2, ERCC3, AC068282.1,
GPR17, ENSG00000229758, NOC2LP1, PTPN18, RAB6D, AC073869.5, MANEALP1, HNMT, LINC02631, AC092620.2, ENSG00000232238, LINC01931, NMI, AC074099.1, PKP4-AS1, OR7E28P, CD302, AC009961.4, GRB14, TTC21B, SCN9A, B3GALT1, AC073050.1, SPC25, UBR3,
AC007405.2, AC007405.4, SLC25A12, CDCA7, LOC100289479, ENSG00000280414, WIPF1, RPS15AP14, HOXD11, HOXD8, HOXD1, HAGLR, MIR7704, AGPS, AGPS-DT, PDE1A, ENSG00000224063, ENSG00000226553, ENSG00000231739, GULP1, STAT1, ENSG00000278406, AHCYP5, DNAH7, HECW2-AS1,
FTCDNL1, TYW5, MAIP1, SPATS2L, KCTD18, AOX1, CFLAR, ENSG00000204196, RAPH1, ENSG00000213925, PARD3B, NRP2, ENSG00000224839, UNC80, IKZF2, AC079610.1, LINC01953, ATIC, AC122136.1, PECR, TMEM169, MIR6809, CATIP-AS2, CFAP65-AS1, IHH,
NHEJ1, TUBA4B, PTPRN, RNF228, SGPP2, SERPINE2, FAM124B, ENSG00000230621, COL4A3, AC009410.1, DNER, SLC16A14, SP140, LOC112268431, AC017104.6, NMUR1, TEX44, AC104634.2, ENSG00000204121, AC068134.2, SNORC, DGKD, UGT1A6, HJURP, ARL4C,
ENSG00000280744, RNU1-31P, ERFE, ILKAP, HES6, ASB1, AC023787.1, AC124862.1, ENSG00000274977, ENSG00000235151, ENSG00000233806, CSNK2A1, FAM110A, RAD21L1, SNPH, ENSG00000234282, PDYN-AS1, ITPA, ENSG00000289494, SPEF1, LINC01433, ENSG00000215589, TRMT6, MCM8, ENSG00000286235,
PLCB4, ANKEF1, ENSG00000289505, ENSG00000230990, ENSG00000271397, AL161938.1, MACROD2-IT1, MACROD2-AS1, KIF16B, RNU6-27P, PCSK2, AL359511.3, ENSG00000218902, RBBP9, ENSG00000232675, RPL12P12, PAX1, LINC00656, ENSG00000232595, TTLL9, PDRG1, ENSG00000226239, HCK, CHMP4B, ZNF341-AS1,
RALY, RALY-AS1, NCOA6, TRPC4AP, ERGIC3, KIAA1755, SNHG11, PPP1R16B, CHD6, HNF4A-AS1, CCN5, LINC01260, AL118522.1, ENSG00000277708, SDC4, WFDC10A, ENSG00000215452, TP53RK, ENSG00000271784, EYA2, AL354813.1, AL121888.2, LINC00494, PREX1, RIPOR3-AS1,
BCAS4, KCNG1, ATP9A, SALL4, ZNF217, ENSG00000235415, ENSG00000241721, ENSG00000185834, FAM209A, AL109806.2, ANKRD60, GNAS-AS1, ENSG00000289837, CABLES2, ENSG00000225978, HAR1B, ENSG00000274915, AL096828.2, KCNQ2, RTEL1-TNFRSF6B, ARFRP1, ZGPAT, SLC2A4RG, ENSG00000275945, RBM11,
C21orf91, FDPSP6, RNU2-55P, MIR155HG, MIR155, AP001442.1, ENSG00000236056, EVA1C, LINC01690, LOC124905013, SLC5A3, MRPS6, ENSG00000272657, ENSG00000288711, RUNX1-AS1, SETD4, ENSG00000236677, CLDN14, AP000696.2, KCNJ6, ERG, PSMG1, B3GALT5, PCP4, AF064866.1,
FAM3B, ABCG1, LINC01679, AP001046.1, AP001053.1, ENSG00000288593, ENSG00000230061, UBE2G2, ENSG00000236519, PTTG1IP, ENSG00000289009, ITGB2, SLX9, LINC01547, ENSG00000289511, IGKV3OR22-2, IL17RA, TMEM121B, ADA2, CECR2, PEX26, AC016027.1, ENSG00000288683, AC000082.1, GP1BB,
MIR3618, MIR1306, AC006547.2, MED15, SLC9A3P2, LOC107985532, RNA5SP493, TOP3B, AC245060.5, IGLV1-47, IGLJ4, ENSG00000227755, LOC124900476, SMARCB1, ENSG00000289489, Z93930.3, NIPSNAP1, OSM, ENSG00000248751, RNF215, DUSP18, PRR14L, AL008723.1, RTCB, Z82244.2,
MYH9-DT, MPST, TST, KCTD17, H1-0, GCAT, ENSG00000291015, PDGFB, PMM1, TNFRSF13C, SLC25A5P1, LINC01315, SERHL2, RRP7BP, BIK, SCUBE1, EFCAB6, EFCAB6-DT, AL008718.2, SIRAL2, TTC38, TRMU, TAFA5, AL008636.1, ENSG00000273137,
ADM2, ENSG00000273272, ENSG00000289947, MAPK8IP2, ENSG00000144455, ENSG00000275981, EGOT, ENSG00000226022, SLC6A11, TMEM40, MRPS25, LINC00690, AC010139.1, PLCL2, EOMES, KLHL25P1, STT3B, ENSG00000288926, CMTM7, CRTAP, UBP1, TRANK1, DLEC1, ACAA1, MYD88,
ACVR2B, ZNF621, AC099541.1, AC018358.1, ABHD5, AC006058.3, ZNF445, LIMD1, SLC6A20, ENSG00000288720, ENSG00000288703, CCRL2, CCR5AS, ALS2CL, TMIE, ENSG00000206549, ENSG00000226074, ENSG00000284672, MIR1226, NME6, ENSG00000289043, TREX1, COL7A1, SLC26A6, QARS1,
KLHDC8B, CAMKV, RBM5, HYAL2, RAD54L2, TEX264, LOC124906237, IQCF4P, ENSG00000285749, IQCF5, ABHD14A-ACY1, ABHD14A, ENSG00000272762, TLR9, TWF2-DT, TWF2, SNORD19, ENSG00000252787, ENSG00000280904, SFMBT1, ENSG00000280417, AC097015.1, TKT, CHDH, IL17RB,
DNAH12, PXK, FHIT, CADPS, THOC7, AC114401.1, LOC105377146, LOC105377155, LOC105377156, LINC00870, SHQ1, PDZRN3, OR7E22P, OR7E121P, AC108690.1, LINC02050, ENSG00000240404, SETP6, TMEM183AP5, CADM2, EPHA3, STX19, OR5H5P, TOMM70, LNP1,
AC079382.2, ENSG00000239455, HHLA2, MYH15, LOC124906382, PLCXD2, C3orf52, ZDHHC23, AC128687.2, LINC00901, ENSG00000274732, IGSF11, CFAP91, ENSG00000285585, GPR156, ENSG00000282950, HGD, EIF4BP8, HEG1, OR7E97P, SLC41A3, ALDH1L1, ALDH1L1-AS2, C3orf22, PLXNA1,
MIR6825, KBTBD12, EEFSEC, DNAJB8-AS1, CFAP92, AC097105.1, NUDT16L2P, NPHP3, NPHP3-AS1, NPHP3-ACAD11, ENSG00000288700, PPP2R3A, ENSG00000249407, NPM1P17, SOX14, ENSG00000241478, MRAS, ENSG00000239207, ENSG00000178631, ENSG00000288585, AC018450.1, GAPDHP47, GYG1, AC108751.4, EEF1A1P45,
ENSG00000239351, PFN2, TMEM183BP, ENSG00000289086, ENSG00000244265, MED12L, GPR171, P2RY12, ENSG00000290079, MME, GMPS, ENSG00000240489, TIPARP, PTX3, ENSG00000241211, ENSG00000260572, ENSG00000206120, MTCO1P58, PLD1, KCNMB3, GNB4, RPL29P34, ACTL6A, RNA5SP150, DCUN1D1,
EEF1A1P8, CAMK2N2, ETV5, ENSG00000197099, SNORD2, TP63, P3H2, P3H2-AS1, CLDN1, IL1RAP, FGF12-AS2, AC117469.1, ENSG00000271483, ENSG00000229334, XXYLT1-AS1, MIR3137, ENSG00000289747, UBXN7, UBXN7-AS1, ENSG00000289828, LOC105374308, AC128709.3, LRCH3, ABCA11P, PCGF3,
AC139887.1, ENSG00000251639, FGFR3, NICOL1, HGFAC, LRPAP1, ADRA2C, WFS1, PPP2R2C, SORCS2, SH3TC1, OR7E85BP, ENSG00000271057, OR7E85P, SLC2A9-AS1, ENSG00000250634, PROM1, ENSG00000248138, FAM184B, SLIT2-IT1, ENSG00000289201, SOD3, LGI2, ANAPC4, ENSG00000288940,
ARAP2-AS1, ENSG00000261761, LINC01258, KLF3, ENSG00000231160, UGDH, UGDH-AS1, UCHL1, UCHL1-DT, BEND4, SHISA3, ENSG00000251159, GNPDA2, SLC10A4, OCIAD2, DUTP7, SGCB, KIT, NMU, CRACD, LINC02380, MTCO3P27, AC096721.1, ENSG00000227725, TMPRSS11B,
UGT2B15, UGT2B7, MOB1B, MOB1B-AS1, DCK, SLC4A4, ADAMTS3, CXCL8, CXCL3, BTC, CDKL2, FAM47E-STBD1, STBD1, ENSG00000289515, SEPTIN11, ENSG00000289586, CCNG2, ENSG00000248926, AC112253.1, ANTXR2, PRDM8, PRDM8-AS1, SCD5, PLAC8, GPAT3,
ENSG00000284968, KLHL8, HSD17B11, HSP90AB3P, SPP1, RNA5SP164, UNC5C, ENSG00000271474, TSPAN5, ENSG00000260641, DNAJB14, H2AZ1, ENSG00000245322, ARHGEF38, ENSG00000250522, NPNT, LINC02173, CASP6, ENSG00000251483, LOC105377366, UGT8, TRAM1L1, SYNPO2, USP53, ENSG00000178636,
LINC01365, KIAA1191P1, FGF2, LOC124900774, PABPC4L, LINC02432, LINC01095, LINC02507, ARHGAP10, DCLK2, SH3D19, RNU6-1196P, TMEM131L, ENSG00000250910, MTATP6P9, ENSG00000249127, MTCO3P9, CTSO, FNIP2, FSTL5, RPL35AP12, LOC391713, HPGD, ENSG00000251584, GLRA3,
SPATA4, VEGFC, NEIL3, LOC112268472, ING2, ING2-DT, LINC02363, ENSG00000248517, ENSG00000279460, SORBS2-AS1, TLR3, FRG1, FRG1-DT, SDHA, CCDC127, ENSG00000260774, ENSG00000286001, LOC124900931, AC116351.2, SLC12A7, ENSG00000288549, NDUFS6, LOC124901165, AC025187.1, CFAP90,
SEMA5A-AS1, ROPN1L, ENSG00000250600, AC092336.1, CTNND2, DNAH5, LOC124900945, FBXL7, RETREG1-AS1, RETREG1, AC022113.1, LINC02223, ENSG00000213430, LINC02239, TPT1P5, TMEM183AP2, NPR3, ENSG00000251062, AMACR, ENSG00000289791, GDNF, ENSG00000248587, EGFLAM-AS1, AC008945.2, ENSG00000279470,
FST, ASS1P9, ENSG00000249069, AC034238.3, ENSG00000249410, MIER3, ACTBL2, LOC101928505, RAB3C, LOC100420027, ENSG00000229666, ENSG00000248884, AC093523.1, MARVELD2, OCLN, ENSG00000251604, ENC1, ENSG00000248127, ANKRD34B, RASGRF2, ENSG00000251450, AC026726.1, ST13P12, RASA1, TMEM161B,
MIR9-2, MEF2C, MEF2C-AS1, ENSG00000251356, ENSG00000249353, FABP5P5, AC008592.2, PCSK1, AC009126.1, MTCYBP40, LOC105379100, ST8SIA4, ENSG00000289912, MACIR, EFNA5, FER, AC010395.1, WDR36, AC008572.1, NREP-AS1, REEP5, CCDC112, TICAM2, ENSG00000249249, CDO1,
DTWD2, PRR16, LOX, SNX24, ENSG00000249996, PPIC, PRDM6, PRDM6-AS1, ENSG00000249112, LOC124901189, C5orf63, ENSG00000279446, CHSY3, P4HA2, SLC22A5, MIR3936HG, TH2LCRR, KIF3A, ZCCHC10, ENSG00000287054, XTBD1, RNU6-456P, SLC25A48, KDM3B, ENSG00000242683,
SIL1, ENSG00000280987, SNHG4, AC008667.3, AC008667.4, ENSG00000250692, HARS2, HARS1, PCDHB2, PCDHB16, ENSG00000279068, PCDHGB1, AC005618.3, PCDHGB6, GNPDA1, RPL35AP17, ENSG00000239602, SPINK6, MARCOL, PCYOX1L, MIR145, ARHGEF37, ZNF300P1, GPX3, TNIP1,
ENSG00000289970, AC008641.1, CCDC69, SLC36A1, GALNT10, MIR378H, ENSG00000254163, GARIN3, SOX30, THG1L, AC008703.1, PWWP2A, ATP10B, AC011363.1, WWC1, ENSG00000248222, ENSG00000279752, SLIT3, SPDL1, DOCK2, RANBP17, LOC105377727, ENSG00000280318, CREBRF, ENSG00000253428,
LINC01411, SFXN1, CPLX2, CDHR2, SNCB, TSPAN17, UNC5A, ENSG00000279821, B4GALT7, N4BP3, AC104117.3, ZNF354C, RNF130, LINC00847, HEIH, AL357054.4, FOXC1, ENSG00000230438, ENSG00000272277, RPS25P7, ENSG00000260239, PPP1R3G, ENSG00000279368, ENSG00000288860, RREB1,
AL359378.1, ELOVL2, ELOVL2-AS1, LOC100130357, ENSG00000285639, RNF144B, ID4, LOC105374971, AL033539.1, CMAHP, H1-1, ENSG00000234816, H2BC3, H1-4, H2AC7, H2BC7, ENSG00000282988, H3C7, H2AC10P, H2BC10, ENSG00000290789, BTN2A3P, BTN1A1, CDCA7P1, H4C13,
ZSCAN16, ZSCAN26, ENSG00000276302, ZSCAN12, LINC00533, LINC01623, ZNF311, OR2U1P, OR2U2P, ENSG00000230056, ENSG00000289203, LINC01015, TMEM183AP1, LINC02569, ENSG00000237775, ENSG00000255899, ENSG00000288587, ENSG00000263020, SNHG32, PRRT1, ENSG00000225914, HLA-DQA1, TAP2, ENSG00000250264, HLA-DPA1,
HSD17B8, ENSG00000204194, ITPR3, RPS10, RPS10-NUDT3, RPL10A, TEAD3, ENSG00000288747, LHFPL5, MAPK13, STK38, CDKN1A, DINOL, CPNE5, ENSG00000204110, KIF6, LRFN2, TREML2, C6orf132, MRPS10, GNMT, PPP2R5D, PPP2R5D-DT, CUL9, YIPF3,
EXOSC8P1, MIR4647, ENSG00000272442, RCAN2, CYP39A1, SLC25A27, RPS15AP20, ENSG00000231441, RAB23, ENSG00000243828, B3GAT2, ENSG00000218350, LINC00472, KHDC1, KHDC1-AS1, ENSG00000243501, ENSG00000290002, CGAS, CD109, CD109-AS1, SH3BGRL2, UBE3D, SNAP91, ENSG00000111850, ENSG00000220267,
PNRC1-DT, SRSF12, RRAGD, FHL5, COQ3, MIR587, NR2E1, MICAL1, TRAF3IP2, KRT18P65, HDAC2, HS3ST5, DCBLD1, GOPC, ENSG00000272714, ENSG00000220326, ENSG00000218180, TPD52L1, HDDC2, HEY2-AS1, MTCL3, ENSG00000255330, AL034349.1, TAAR4P, SLC18B1,
RPS12, SNORD101, EYA4, MAP3K5, SLC35D3, ENSG00000283265, NHSL1, LINC01625, ENSG00000270983, ADAT2, PEX3, STX11, ADGB, ADGB-DT, ZC3H12D, RAET1M, AL450344.3, ENSG00000218996, SYNE1-AS1, AL590867.1, ENSG00000288520, SCAF8, LOC115308161, TMEM242, ENSG00000271040,
SYNJ2, ENSG00000276413, SLC22A3, RPS6KA2, RNASET2, ENSG00000249141, AL121935.2, LINC00574, AL596442.2, FAM20C, PDGFA, ENSG00000205971, ELFN1-AS1, LFNG, AMZ1, AC092428.1, ENSG00000287541, AC092171.4, AC006483.2, EIF2AK1, RAC1, ZNF316, TWIST1, AC003986.3, ENSG00000223838,
MACC1-AS1, ITGB8, ASS1P11, CDCA7L, RPS2P32, FAM221A, AC003087.1, SPMIP4, ENSG00000290025, MIR148A, AC010719.1, SNX10-AS1, ENSG00000253552, HOXA4, HOXA7, AC004080.2, HOXA13, ENSG00000243766, ENSG00000276609, JAZF1, ENSG00000234336, CPVL, CHN2, AC004593.2, GGCT,
LOC105375224, EEPD1, GPR141, ENSG00000290149, TRGJ1, TRGV7, ENSG00000226220, INHBA, GLI3, LINC00957, ENSG00000285596, ENSG00000290758, CCM2, ADCY1, ENSG00000251378, IGFBP1, IGFBP3, LINC03211, TNS3, UPP1, GRB10, COBL, ENSG00000213673, ENSG00000280890, ENSG00000230564,
LOC102723684, LINC02848, AC092634.4, ENSG00000227910, ENSG00000287588, ENSG00000213644, VN1R38P, ZNF736, LOC124901656, ZNF273, VKORC1L1, AUTS2, CALN1, FZD9, TBL2, VPS37D, CLIP2, ENSG00000287815, POM121C, TMEM120A, HSPB1, GSAP, ENSG00000273341, AC004921.2, PTPN12,
EIF4EP4, TFPI2, ENSG00000234695, PDK4, RNU6-532P, TAC1, CCZ1P1, ENSG00000284707, TRRAP, LOC105375423, ENSG00000184414, ENSG00000289886, PCOLCE-AS1, UFSP1, MUC12-AS1, RINT1, SLC26A4, ENSG00000233705, LINC02903, ENSG00000243621, ENSG00000180019, ENSG00000182965, TES, MET, ENSG00000277583,
AC004946.1, CPED1, LRRC4, RNA5SP242, RNA5SP243, SMO, SMKR1, LOC105375501, ENSG00000290319, TMEM209, SSMEM1, CPA5, CPA1, CEP41, COPG2, AC234644.2, PODXL, MTPN, ENSG00000214815, KLRG2, TBXAS1, PARP12, AGK, DENND11, SSBP1,
WEE2-AS1, TRBV5-1, TRBV12-1, TRBV7-4, TRBV12-4, ENSG00000244273, TRBD1, AC245427.1, OR6V1, ENSG00000270729, OR2Q1P, RNU6-1184P, CNTNAP2, AC006974.1, EZH2, ZNF786, ZNF425, RN7SL521P, ZNF777, KRABD3, ZNF775, CDK5, SLC4A2, GBX1, CHPF2,
AC008060.4, RBM33, RBM33-DT, AC009403.2, ENSG00000289418, LINC01022, MIR5707, FBXO25, TDRP, DLGAP2, MIR596, LOC105377779, LOC105377797, LINC02950, CLDN23, ERI1, MIR124-1HG, MIR124-1, MIR598, MTMR9, AF131216.4, TDH, OR7E158P, TRMT9B, DLC1,
SLC7A2, PDGFRL, AC124069.1, NAT1, LINC03023, LOC124901902, NPM2, HR, HRURF, DOCK5, ENSG00000287185, MIR6876, DPYSL2, SCARA3, AC026979.4, RBPMS, GSR, NRG1-IT3, ENSG00000247134, FGFR1, AC016813.1, SFRP1, RPL17P30, AP3M2, PLAT
